primary ciliary dyskinesia 24
Mus musculus, Alliance of Genome Resources disease annotations

A primary ciliary dyskinesia that is characterized by autosomal recessive inheritance with sinopulmonary infection and subfertility and has material basis in homozygous or compound heterozygous mutation in the RSPH1 gene on chromosome 21q22.

Identifier: DOID:0110628
Synonyms: CILD24; CILIARY DYSKINESIA, PRIMARY, 24, WITHOUT SITUS INVERSUS; RSPH1-RELATED CONDITION
Parent terms: is a primary ciliary dyskinesia
Evidence codes: IEA electronic annotation

Associated genes (1):
- Rsph1 (radial spoke head 1 homolog (Chlamydomonas)): implicated via orthology, IEA based on RSPH1 (Hsa)
